Organism: Candida tropicalis MYA-3404
Source: Gene Ontology annotations
Aspect: biological process
Evidence codes: IEA electronic annotation

Genes annotated directly: acts upstream of or within, IEA (5):
CTRG_05951 CTRG_01741 ERG1 SLP2 UPC2

Further genes annotated to more specific terms (13):
- ERG3 (C-5 sterol desaturase)
- CYB5 (Cyb5p)
- ERG7 (lanosterol synthase)
- ERG9 (bifunctional farnesyl-diphosphate farnesyltransferase/squalene synthase)
- ERG251 (Erg251p)
- CTRG_03653 (ERG2 family protein)
- ERG24 (delta(14)-sterol reductase)
- ERG2 (C-8 sterol isomerase)
- ERG6 (sterol 24-C-methyltransferase)
- ERG26 (sterol-4-alpha-carboxylate 3-dehydrogenase (decarboxylating))
- ERG11 (sterol 14-demethylase)
- ERG27 (3-keto-steroid reductase)
- ADR1 (DNA-binding transcription factor)

GO term: ergosterol metabolic process
The chemical reactions and pathways involving ergosterol, (22E)-ergosta-5,7,22-trien-3-beta-ol, a sterol found in ergot, yeast and moulds. It is the most important of the D provitamins and is converted to vitamin D2 on irradiation with UV light.
Identifier: GO:0008204
Synonyms: ergosterol metabolism
Parent terms: is a sterol metabolic process; is a secondary alcohol metabolic process
Child terms with annotated genes: ergosterol biosynthetic process (15)
